allergic asthma
Mus musculus, Rat Genome Database disease ontology annotations

An extrinsic asthma that is characterized by symptoms that are triggered by an allergic reaction caused by inhaled allergens such as dust mite allergen, pet dander, pollen and mold. The disease has symptom coughing, has symptom wheezing, has symptom shortness of breath or has symptom rapid breathing, and has symptom chest tightness.

Identifier: DOID:9415
Synonyms: extrinsic asthma with acute exacerbation; extrinsic asthma with status asthmaticus
Parent terms: is a respiratory allergy; is a extrinsic asthma
Child terms with annotated genes: isocyanates allergic asthma (1); trimellitic anhydride allergic asthma (3); Experimental Allergic Asthma (19)
Evidence codes: IDA direct assay; IEP expression pattern; IMP mutant phenotype; ISO sequence orthology

Genes annotated directly (41):
- Chit1 (chitinase 1): IEP PMID:29420850; ISO PMID:29420850 | severity, ISO PMID:29572197
- Il5 (interleukin 5): ISO PMID:19947994
- Npsr1 (neuropeptide S receptor 1): ISO PMID:17285544; ISO PMID:19247692; ISO PMID:23372674 | onset, ISO PMID:19996348 | susceptibility, ISO PMID:18305139
- Tbx21 (T-box 21): susceptibility, ISO PMID:17949803
- Cdhr3 (cadherin-related family member 3): ISO PMID:30584054
- Ltc4s (leukotriene C4 synthase): ISO PMID:22722751
- Ptger1 (prostaglandin E receptor 1 (subtype EP1)): IEP PMID:19878559
- Ccl26 (C-C motif chemokine ligand 26): treatment, IDA PMID:25530546
- Hpgds (hematopoietic prostaglandin D synthase): susceptibility, ISO PMID:12002745
- Ptger2 (prostaglandin E receptor 2 (subtype EP2)): IEP PMID:19878559 | treatment, IDA PMID:25823713
- Wdr36 (WD repeat domain 36): susceptibility, ISO PMID:19198610
- Il6 (interleukin 6): susceptibility, ISO PMID:25994869
- Nos1 (nitric oxide synthase 1, neuronal): ISO PMID:10673365
- Tnc (tenascin C): ISO PMID:18305139 | susceptibility, ISO PMID:18305139
- Trem1 (triggering receptor expressed on myeloid cells 1): IEP PMID:21592044 | exacerbates, IDA PMID:21592044
- Ptger3 (prostaglandin E receptor 3 (subtype EP3)): IEP PMID:19878559
- Il17a (interleukin 17A): severity, ISO PMID:25394579
- Pgap3 (post-GPI attachment to proteins 3): ISO PMID:22188591 | susceptibility, ISO PMID:31959860
- Il17f (interleukin 17F): IEP PMID:23653970; ISO PMID:28606156 | severity, ISO PMID:25394579 | treatment, IEP PMID:17541285
- Cysltr1 (cysteinyl leukotriene receptor 1): treatment, IMP PMID:23933317
- Nos2 (nitric oxide synthase 2, inducible): ISO PMID:34946286
- Adcy9 (adenylate cyclase 9): ISO PMID:28076799 | treatment, ISO PMID:38671520
- Il1rl1 (interleukin 1 receptor-like 1): ISO PMID:28266165 | severity, ISO PMID:11463601
- Gc (vitamin D binding protein): ISO PMID:24730464
- Il4 (interleukin 4): IEP PMID:37500026
- Il33 (interleukin 33): ISO PMID:28266165
- Ifngr2 (interferon gamma receptor 2): susceptibility, ISO PMID:25994869
- Ormdl3 (ORM1-like 3 (S. cerevisiae)): ISO PMID:35321632 | ameliorates, IMP PMID:32578458 | susceptibility, ISO PMID:25930191 | treatment, ISO PMID:22986918
- Dennd1b (DENN domain containing 1B): ISO PMID:28668455
- H2-M2 (histocompatibility 2, M region locus 2): susceptibility, ISO PMID:28380482
- Ear1 (eosinophil-associated, ribonuclease A family, member 1): treatment, ISO PMID:19947994
- Ptger4 (prostaglandin E receptor 4 (subtype EP4)): IEP PMID:19878559
- Epx (eosinophil peroxidase): ISO PMID:11846868
- Trpa1 (transient receptor potential cation channel, subfamily A, member 1): IEP PMID:37500026
- Lrrc3c (leucine rich repeat containing 3C): ISO PMID:22732088
- H2-Eb1 (histocompatibility 2, class II antigen E beta): susceptibility, ISO PMID:22397267
- Il7r (interleukin 7 receptor): ISO PMID:26999524
- Ptgdr (prostaglandin D receptor): susceptibility, ISO PMID:21883277
- Ptgdr2 (prostaglandin D2 receptor 2): ameliorates, ISO PMID:18097056 | susceptibility, ISO PMID:22947041
- H2-Pa (histocompatibility 2, P region alpha locus): susceptibility, ISO PMID:28380482
- Il25 (interleukin 25): treatment, IMP PMID:17889290

Shown not to apply (1):
- Cdhr3 : no association, ISO PMID:26493291

Further genes annotated to more specific terms (14):
- Acsl3 (acyl-CoA synthetase long-chain family member 3)
- Bcl2 (B cell leukemia/lymphoma 2)
- Cd86 (CD86 antigen)
- Fas (Fas cell surface death receptor)
- Fasl (Fas ligand)
- Il13 (interleukin 13)
- Il23a (interleukin 23, alpha subunit p19)
- Lpcat1 (lysophosphatidylcholine acyltransferase 1)
- Ngf (nerve growth factor)
- Nos3 (nitric oxide synthase 3, endothelial cell)
- Tac1 (tachykinin 1)
- Trpv1 (transient receptor potential cation channel, subfamily V, member 1)
- Trpv2 (transient receptor potential cation channel, subfamily V, member 2)
- Trpv4 (transient receptor potential cation channel, subfamily V, member 4)
